Organism: Homo sapiens
Source: Enrichr library DisGeNET
Set type: genes associated with a disease
Resource: https://www.disgenet.org

Genes (29):
COX4I2, SRP54, PDX1, STX1A, JAG1, PALB2, REG1A, DNAJC21, PRSS1, EFL1, CLCA4, SMAD4, GATA6, BRCA2, CTNS, BRCA1, CDKN2A, TGFB1, SBDS, UBR1, DCAF7, SPINK1, DCTN4, PNLIP, CFTR,
PALLD, PLF, KRAS, TP53

Gene set: Pancreatic Insufficiency
